Disease: fumarase deficiency
Species: Mus musculus
Database: Alliance of Genome Resources disease annotations
Description: An amino acid metabolic disorder characterized by metabolic acidosis, elevated levels of fumaric acid in the urine, early-onset hypotonia, profound psychomotor retardation, and brain abnormalities that has material basis in homozygous or compound heterozygous mutation in FH on 1q43.
Identifier: DOID:0111261
Synonyms: FMRD; fumarate hydratase deficiency; fumaric aciduria
Parent terms: is a autosomal recessive disease; is a Muscle Hypotonia; is a Psychomotor Disorders; is a amino acid metabolic disorder
Evidence codes: IEA electronic annotation

Associated genes (1):
- Fh1 (fumarate hydratase 1): implicated via orthology, IEA based on FH (Hsa)
